Organism: Arabidopsis thaliana
Source: Gene Ontology annotations
Aspect: biological process
Evidence codes: IBA biological aspect of ancestor; IEA electronic annotation; IMP mutant phenotype

Genes annotated directly (7):
- AO (L-aspartate oxidase): acts upstream of or within, IMP PMID:16698895 | involved in, IEA
- AT1G55090 (carbon-nitrogen hydrolase family protein): involved in, IEA
- NAPRT1 (nicotinate phosphoribosyltransferase 1): involved in, IEA
- NAPRT2 (nicotinate phosphoribosyltransferase 2): involved in, IEA
- NMNAT (nicotinate/nicotinamide mononucleotide adenyltransferase): acts upstream of or within, IMP PMID:17270012 | involved in, IEA
- QPT (quinolinate phoshoribosyltransferase): acts upstream of or within, IMP PMID:16698895 | involved in, IEA; IBA
- QS (quinolinate synthase): acts upstream of or within, IMP PMID:16698895 | involved in, IEA

GO term: NAD+ biosynthetic process
The chemical reactions and pathways resulting in the formation of nicotinamide adenine dinucleotide (NAD+), a coenzyme that interconverts with its reduced form, NADH, in many redox and catabolic reactions. NAD+ is derived from various sources including vitamin B3.
Identifier: GO:0009435
Synonyms: NAD (oxidized) biosynthesis; NAD (oxidized) biosynthetic process; NAD (reduced) biosynthesis; NAD (reduced) biosynthetic process; NAD anabolism; NAD biosynthesis
Parent terms: is a purine nucleotide biosynthetic process; is a nicotinamide nucleotide biosynthetic process; is a NAD+ metabolic process
Child terms with annotated genes: 'de novo' NAD+ biosynthetic process from L-tryptophan (1); NAD+ biosynthetic process via the salvage pathway (3); 'de novo' NAD+ biosynthetic process from L-aspartate (2)
